GO term: glycerol transmembrane transporter activity
Species: Escherichia coli K-12
Database: Gene Ontology annotations
Description: Enables the transfer of glycerol from one side of a membrane to the other. Glycerol is 1,2,3-propanetriol, a sweet, hygroscopic, viscous liquid, widely distributed in nature as a constituent of many lipids.
Identifier: GO:0015168
Parent terms: is a carbohydrate transmembrane transporter activity; is a polyol transmembrane transporter activity
Child terms with annotated genes: glycerol channel activity (1)
Aspect: molecular function
Evidence codes: IDA direct assay

Genes annotated directly (1):
- glpF (glycerol facilitator): enables, IDA PMID:7491270; IDA PMID:8584435
